Organism: Xenopus tropicalis
Source: Alliance of Genome Resources disease annotations
Evidence codes: IEA electronic annotation

Associated genes (2):
- eftud2 (elongation factor Tu GTP binding domain containing 2): implicated via orthology, IEA based on EFTUD2 (Hsa)
- gstm1 (glutathione S-transferase mu 1): implicated via orthology, IEA based on GSTM1 (Hsa)

Further genes annotated to more specific terms (6):
- gli2 (GLI family zinc finger 2)
- hnf1b (HNF1 homeobox B)
- nog (noggin)
- shh (sonic hedgehog)
- sox2 (SRY-box 2)
- ctnna3 (catenin alpha 3)

Disease: esophageal atresia
Congenital abnormality characterized by the lack of full development of the ESOPHAGUS that commonly occurs with TRACHEOESOPHAGEAL FISTULA. Symptoms include excessive SALIVATION; GAGGING; CYANOSIS; and DYSPNEA.
Identifier: DOID:10485
Synonyms: congenital atresia of esophagus; congenital imperforate esophagus; Esophageal Atresias; imperforate esophagus; oesophageal atresia
Parent terms: is a esophageal disease; is a Digestive System Abnormalities
Child terms with annotated genes: esophageal atresia/tracheoesophageal fistula (5); syndromic microphthalmia 3 (1)
